Organism: Mus musculus
Source: Enrichr library Allen Brain Atlas
Set type: genes expressed above or below the brain average in a brain structure
Resource: http://www.brain-map.org/

Up-regulated or higher (301):
A1bg, Abcc2, Adamdec1, Adamtsl2, Adipor2, Agpat3, Agr2, Agr3, Aicda, Allc, Alpk2, Ankrd28, Ankrd55, Anln, Ap3s2, Apcs, Armcx5, Art3, Artn, Atp8b1, Atpsckmt, Aurka, Aurkb, Avl9, B3galt4,
Baz2b, Bcl10, Bend3, Bmp8a, Bpifb1, C12ORF65, C1ORF115, C1ORF158, C2cd2, C2ORF72, C6ORF15, C9ORF85, Cacng1, Capza3, Casp8ap2, Ccdc61, Cd72, Cd83, Cdca7, Cdh23, Chaf1a, Chaf1b, Chsy1, Clrn3, Cnmd,
Cnot6, Commd8, Corin, Cpap, Cpxm1, Crebzf, Cstb, Ctrl, Cyp2s1, Cysltr1, Cyth2, Dcp1b, Dennd2c, Dmbt1, Dnajc5b, Dnlz, Dsc2, Dsg4, Eif5a2, Elf4, Elovl1, Emd, Emilin2, Emilin3, Enkur,
Ermp1, ERVFRD-1, Esrrb, Esyt1, F10, Fam124b, Fam170a, Fam170b, Fan1, Fbxo17, Fgf15, Fggy, Fndc8, Foxa2, Frrs1, Frs3, Ftmt, G2e3, Galnt1, Galntl5, Gcsh, Gfral, Ggct, Gjb1, Gkap1,
Glrx5, Gpha2, Gpr37, Gstm1, Gsx2, Gtse1, Hapln2, Hcrtr2, Hif1an, Hmox1, Hoxb13, Hrh1, Hspg2, Dap, Impg1, Inhbb, Ints4, Itgad, Jkamp, Kank4, Kat5, Kcna3, KIAA1324L, Klhl32, Krt16,
Krt40, Kyat3, Lax1, Lctl, Lipa, Llph, LOC100129924, Lrrc27, Lrrc49, M6pr, Bap1, Manea, Mb, Mepe, Mindy1, Minpp1, Mkks, Mrgprx2, Mrpl22, Mrpl35, Mrps11, Msgn1, Msto1, Mthfsd, Myh7,
Myo3b, Myom3, Naa50, Napsa, Ncoa4, Ndufaf2, Nhlh1, Ninl, Nme5, Nodal, Myc, Nsun4, Nt5c, Oasl2, Ocm, Odf4, Optn, Or2b11, Or51d1, Or52d1, Otos, Otp, Otx1, Palb2, Pcdha2,
Pcdha3, Pcdhac1, Pcdhga3, Pdgfrl, Pdzd7, Pdzk1, Pex14, Pfkfb2, Pgghg, Pilrb1, Pirt, Pkmyt1, Plac8, Pld1, Pnma5, Pnpo, Pon3, Pou2af3, Ppcs, Ppil1, Ppip5k2, Prodh2, Prss42, Psapl1, Psmg2,
Ptger1, Pgf, Ptpn18, Qprt, Rab30, Rasgrp3, Rassf6, Rbm27, Rbm4b, Rcbtb2, Rel, Rerg, Rhag, Rhoj, Rnf128, Rnf13, Rnf222, Ryk, S100a16, S100b, Samd11, Samm50, Scara5, Sec24a, Spp1,
Shcbp1, Slc12a7, Slc17a2, Slc25a31, Slc36a4, Slc38a4, Slc6a8, Slurp1, Smpdl3a, Snrpd2, Snrpd3, Snx22, Snx6, Sord, Sptlc2, Stard10, Steap2, Steap4, Stk24, Stk3, Syce2, Taf1, Taf13, Taok2, TAS2R7,
Tbc1d2b, Tbx15, Tbx21, Tbxas1, Tchhl1, Tfpi, Tgfb1i1, Thtpa, Thumpd1, Thumpd2, Tjp3, Tktl2, Tll1, Tm7sf2, Tmc2, Tmco1, Tmed1, Tmem17, Tmem190, Tmprss12, Tmtc3, Tnfrsf14, Tpbg, Tppp2, Traf3,
Traf5, Trim14, Trim8, Trip13, Tsfm, Ttc23l, Ttll12, Ube2v2, Ubqln3, Upf2, Usp39, Usp42, Utp15, Vsx2, Wnt7b, Yars1, Yod1, Zcwpw1, Zdhhc12, Zfp2, Zfp217, Zfp503, ZNF665, Zscan29, Zscan30,
Zswim7

Down-regulated or lower (300):
Slc30a2, Nedd4l, Ptpro, N4bp2, Oip5, Slc25a41, Tes, Thbs2, DYNLT1, Rassf10, Arl13b, OR7C2, Zbtb37, Zbtb8b, Suz12, Nat14, Krt20, Rab17, Best1, Gpc3, Nnat, Fbxl14, Popdc1, Nid2, Atp6v1e2,
C15ORF40, Slc2a9, Irak1bp1, Tsnaxip1, Lin28a, Hnrnpa2b1, Ankk1, Arhgap45, Pdxp, Ptges3l, Doc2b, Zscan5b, Rsph4a, Prm3, Tm9sf1, Kcne5, Plek, Ccdc68, Ntn1, Rorb, Noc4l, Lcn8, Garin5b, Glod4, Pcdha7,
Ncf2, Tmem221, Flt3l, Zfp335, Smarca1, Slc38a11, Lman1, Rccd1, Spag8, Ust, Agbl5, Anpep, Gdpd2, Pla2g4f, C2cd2l, Trem2, Mpv17l2, Atp4b, Exoc3l2, Abcd1, Itm2c, Ndc80, Eya1, Slc28a1, Sox30,
Atp7a, Tac1, Styk1, Nppc, Man2c1, Osgep, Dppa2, Itgal, Plxnc1, Pcdhga9, Kctd13, Postn, Pck2, Camk2a, Npffr2, Fabp7, Spata21, Mesp1, Gja4, CXORF57, Zgpat, Il23a, Saxo2, Ptpn2, Cdca2,
Mertk, Rac3, Fxyd3, Fads2, Acbd7, Nmi, Zer1, Rapgefl1, Fcmr, C1ORF111, Tfap2b, Agpat1, Tnfrsf1a, Ccdc57, Prkcg, Xkr4, Dclk1, Agrp, Tesk2, Zmat1, Xpa, Dab2, LOC390937, Gfra2, Tubal3,
Ndufb11, Trim60, Rc3h1, Col7a1, FUT10, Map3k15, Ubtd1, Ccdc17, Klk12, Cyb561, Grxcr1, AKR1C4, Gtsf1, Capn10, Spint2, Sdc3, Lingo3, Arl15, Mynn, Samd14, Actbl2, Alpk1, Celf3, Or1q1, Sorcs2,
Il36g, Zfp422, Rad9b, Sycp1, Alox12b, Moxd1, Rnf5, Pik3r6, Mmrn1, Scn3a, Ky, Usp26, Egfl7, Zfp638, KIAA1024L, Tmem196, Ffar3, Cspg4, Narf, Smarcal1, Lrrc58, Pigs, Stk32b, Cacng3, C10ORF90,
Cdc42se1, VN1R4, Trim40, Ttc22, Il18, Hpgd, Ppp1r17, Hk2, Il9r, Rgs9, Rtbdn, Pcsk1, Map3k14, Sh3tc2, Maoa, Sgms2, Chtf8, Nup35, Kif11, Ctxn1, Med25, Jph2, Cacna1g, Fgfbp1, Syt10,
Nr1i2, Dbf4, Mgst2, Sugp2, Id4, Fam98a, Or10p1, Spats2l, Zfp467, Erbin, Clrn1, Sarnp, Klhl28, Pkib, Rnf25, Epc2, Hrh3, Septin12, Clk4, Casp6, Cck, Saxo6, Plxnb2, Unc13b, Gnb4,
Zfp287, Rap2b, Rdh5, Utp23, Slc52a2, Rfc5, Rdh16, Dkc1, Raver2, Gpr39, Ccdc82, Ajap1, Acot12, Synpr, Gramd4, Nckap1l, Rs1, C2ORF80, Psme2, Gnai2, Mfap3, Cst5, C2ORF54, Rptn, Pcdh20,
Unk, Tram1, Mmd, C11ORF91, Xrcc1, Cbx4, Pcdhgb6, Zc3h12d, Cbln1, Ltbp2, Npl, Tdrd6, Fbxo43, Tmem47, Pole, Rims4, Dock2, Vegfc, Taf8, Frem1, Pfkfb4, Zfp629, Pcdha4, Usp30, Cd300ld,
Npr3, Acr, Arhgdib, Mst1r, Slc7a11, Rims3, Gna15, Mfap5, Disp3, Cd200r1l, Il5ra, ZNF606, Trim45, Gpr146, Igsf9, Pros1, Por, Elmod2, Csn3, Fam133b, Pf4, Gpr26, Mrpl14, Slc66a1, Zfp14

Gene list: r5 part of basomedial reticular formation
